marneral synthase activity
Arabidopsis thaliana, Gene Ontology annotations

Catalysis of the reaction: (S)-2,3-epoxysqualene = marneral.

Identifier: GO:0034074
Parent terms: is a oxidosqualene cyclase activity
Aspect: molecular function
Evidence codes: IDA direct assay; IEA electronic annotation

Genes annotated directly (1):
- MRN1 (marneral synthase): enables, IDA PMID:16425307; IEA
